Phenotype: resistance to chemicals: decreased (haloperidol)
Species: Saccharomyces cerevisiae S288C
Database: Saccharomyces Genome Database phenotype annotations
Parent terms: is a resistance to chemicals: decreased

Genes whose perturbation gives this phenotype (77):
- BIM1 (microtubule-binding protein BIM1): reduction of function, systematic mutation set PMID:34663920
- ERG3 (C-5 sterol desaturase): null, heterozygous diploid, systematic mutation set PMID:14718172
- NSG1 (Nsg1p): null, heterozygous diploid, systematic mutation set PMID:14718172; reduction of function, systematic mutation set PMID:34663920
- RPL19B (60S ribosomal protein eL19 RPL19B): reduction of function, systematic mutation set PMID:34663920
- NVJ2 (Nvj2p): reduction of function, systematic mutation set PMID:34663920
- PDR16 (phosphatidylinositol transporter): null, heterozygous diploid, systematic mutation set PMID:14718172
- SLD7 (Sld7p): null, heterozygous diploid, systematic mutation set PMID:14718172
- MKK1 (mitogen-activated protein kinase kinase MKK1): reduction of function, systematic mutation set PMID:34663920
- MSA2 (Msa2p): null, heterozygous diploid, systematic mutation set PMID:14718172
- TIM17 (protein transporter TIM17): null, heterozygous diploid, systematic mutation set PMID:14718172
- SDO1 (guanine nucleotide exchange factor SDO1): null, heterozygous diploid, systematic mutation set PMID:14718172
- SAT4 (serine/threonine protein kinase SAT4): reduction of function, systematic mutation set PMID:34663920
- YPK1 (serine/threonine protein kinase YPK1): reduction of function, systematic mutation set PMID:34663920
- ELO2 (fatty acid elongase ELO2): reduction of function, systematic mutation set PMID:34663920
- YNL184C (uncharacterized protein): null, heterozygous diploid, systematic mutation set PMID:14718172
- VPS74 (Vps74p): reduction of function, systematic mutation set PMID:34663920
- HNM1 (Hnm1p): null, heterozygous diploid, systematic mutation set PMID:14718172
- AXL1 (Axl1p): null, heterozygous diploid, systematic mutation set PMID:14718172
- SLA1 (cytoskeletal protein-binding protein SLA1): reduction of function, systematic mutation set PMID:34663920
- HDA3 (Hda3p): null, heterozygous diploid, systematic mutation set PMID:14718172
- TCP1 (chaperonin-containing T-complex alpha subunit TCP1): null, heterozygous diploid, systematic mutation set PMID:14718172
- STE3 (Ste3p): null, heterozygous diploid, systematic mutation set PMID:14718172
- YCR087C-A (uncharacterized protein): reduction of function, systematic mutation set PMID:34663920
- MSN4 (stress-responsive transcriptional activator MSN4): reduction of function, systematic mutation set PMID:34663920
- DIE2 (dolichyl-P-Glc:Glc(2)Man(9)GlcNAc(2)-PP-dolichol alpha-1,2- glucosyltransferase): null, heterozygous diploid, systematic mutation set PMID:14718172
- ECM22 (Ecm22p): reduction of function, systematic mutation set PMID:34663920
- PAM18 (Pam18p): null, heterozygous diploid, systematic mutation set PMID:14718172
- CHL1 (DNA helicase): reduction of function, systematic mutation set PMID:34663920
- CRG1 (S-adenosylmethionine-dependent methyltransferase): null, heterozygous diploid, systematic mutation set PMID:14718172
- PHO80 (Pho80p): null, heterozygous diploid, systematic mutation set PMID:14718172
- NGR1 (Ngr1p): null, heterozygous diploid, systematic mutation set PMID:14718172
- YGR228W: null, heterozygous diploid, systematic mutation set PMID:14718172
- SIC1 (cyclin-dependent protein serine/threonine kinase inhibiting protein SIC1): reduction of function, systematic mutation set PMID:34663920
- PAM17 (Pam17p): null, heterozygous diploid, systematic mutation set PMID:14718172
- MIT1 (Mit1p): null, heterozygous diploid, systematic mutation set PMID:14718172
- ECM34 (Ecm34p): null, heterozygous diploid, systematic mutation set PMID:14718172
- PUN1 (Pun1p): null, heterozygous diploid, systematic mutation set PMID:14718172
- RPC53 (DNA-directed RNA polymerase III subunit C53): reduction of function, systematic mutation set PMID:34663920
- VID22 (Vid22p): null, heterozygous diploid, systematic mutation set PMID:14718172
- INO1 (inositol-3-phosphate synthase INO1): reduction of function, systematic mutation set PMID:34663920
- LSP1 (lipid-binding protein LSP1): reduction of function, systematic mutation set PMID:34663920
- RIM15 (protein kinase RIM15): reduction of function, systematic mutation set PMID:34663920
- SNF1 (AMP-activated serine/threonine-protein kinase catalytic subunit SNF1): reduction of function, systematic mutation set PMID:34663920
- LEU3 (leucine-responsive transcriptional regulator LEU3): null, heterozygous diploid, systematic mutation set PMID:14718172
- SLT2 (mitogen-activated serine/threonine-protein kinase SLT2): reduction of function, systematic mutation set PMID:34663920
- IRC9 (Irc9p): null, heterozygous diploid, systematic mutation set PMID:14718172
- RPA14 (DNA-directed RNA polymerase I subunit RPA14): null, heterozygous diploid, systematic mutation set PMID:14718172
- ARN2 (siderophore transporter): null, heterozygous diploid, systematic mutation set PMID:14718172
- MSN5 (karyopherin MSN5): null, heterozygous diploid, systematic mutation set PMID:14718172
- RGD1 (GTPase-activating protein RGD1): null, heterozygous diploid, systematic mutation set PMID:14718172
- VMA2 (H(+)-transporting V1 sector ATPase subunit B): reduction of function, systematic mutation set PMID:34663920
- YDR248C (gluconokinase): null, heterozygous diploid, systematic mutation set PMID:14718172
- SET6 (Set6p): null, heterozygous diploid, systematic mutation set PMID:14718172
- CDC50 (aminophospholipid translocase regulatory protein CDC50): null, heterozygous diploid, systematic mutation set PMID:14718172
- CHD1 (chromatin-remodeling ATPase CHD1): reduction of function, systematic mutation set PMID:34663920
- INA1 (Ina1p): null, heterozygous diploid, systematic mutation set PMID:14718172
- RPL27A (60S ribosomal protein eL27 RPL27A): null, heterozygous diploid, systematic mutation set PMID:14718172
- RPA49 (DNA-directed RNA polymerase I subunit RPA49): reduction of function, systematic mutation set PMID:34663920
- SMI1 (Smi1p): null, heterozygous diploid, systematic mutation set PMID:14718172
- RPL2A (60S ribosomal protein uL2 RPL2A): null, heterozygous diploid, systematic mutation set PMID:14718172
- SEC6 (SNARE-binding exocyst subunit SEC6): null, heterozygous diploid, systematic mutation set PMID:14718172
- SWI3 (Swi3p): reduction of function, systematic mutation set PMID:34663920
- TRX2 (thioredoxin TRX2): null, heterozygous diploid, systematic mutation set PMID:14718172
- MTR2 (Mtr2p): null, heterozygous diploid, systematic mutation set PMID:14718172
- RBP95 (RNA-binding ribosome assembly factor RBP95): null, heterozygous diploid, systematic mutation set PMID:14718172
- NEW1 (New1p): reduction of function, systematic mutation set PMID:34663920
- SKN7 (kinase-regulated stress-responsive transcription factor SKN7): null, heterozygous diploid, systematic mutation set PMID:14718172
- DBF2 (serine/threonine-protein kinase DBF2): reduction of function, systematic mutation set PMID:34663920
- OLE1 (stearoyl-CoA 9-desaturase): null, heterozygous diploid, systematic mutation set PMID:14718172
- MRC1 (chromatin-modulating protein MRC1): reduction of function, systematic mutation set PMID:34663920
- GFD1 (Gfd1p): null, heterozygous diploid, systematic mutation set PMID:14718172
- MRPL19 (mitochondrial 54S ribosomal protein uL11m MRPL19): null, heterozygous diploid, systematic mutation set PMID:14718172
- RPB9 (DNA-directed RNA polymerase II core subunit RPB9): null, heterozygous diploid, systematic mutation set PMID:14718172
- CSR1 (Csr1p): null, heterozygous diploid, systematic mutation set PMID:14718172
- SSD1 (mRNA-binding translational repressor SSD1): null, classical genetics PMID:8918228
- LHP1 (tRNA maturation protein LHP1): reduction of function, systematic mutation set PMID:34663920
- ERG24 (delta(14)-sterol reductase): null, heterozygous diploid, systematic mutation set PMID:14718172
